GO term: tripeptidyl-peptidase activity
Species: Gallus gallus
Database: Gene Ontology annotations
Description: Catalysis of the release of an N-terminal tripeptide from a polypeptide.
Identifier: GO:0008240
Parent terms: is a serine-type exopeptidase activity
Aspect: molecular function
Evidence codes: IBA biological aspect of ancestor; IEA electronic annotation

Genes annotated directly (2):
- TPP2 (tripeptidyl peptidase 2): enables, IEA; IBA
- TPP1 (tripeptidyl peptidase 1): enables, IBA; IEA
